# interleukin-6 receptor activity (GO:0004915)

Organism: Homo sapiens
Source: miEAA, GO Annotations indirect mature

microRNAs (184):
hsa-let-7a-5p hsa-let-7b-5p hsa-let-7c-3p hsa-let-7c-5p hsa-let-7d-5p hsa-let-7e-5p hsa-let-7f-5p hsa-let-7g-5p hsa-let-7i-5p hsa-miR-1184 hsa-miR-124-3p hsa-miR-125b-5p hsa-miR-126-5p hsa-miR-1277-3p hsa-miR-1277-5p hsa-miR-1292-3p hsa-miR-1303 hsa-miR-1304-3p hsa-miR-1307-3p hsa-miR-134-5p hsa-miR-142-3p hsa-miR-1537-3p hsa-miR-190a-3p hsa-miR-190a-5p hsa-miR-190b-5p
hsa-miR-1915-3p hsa-miR-192-5p hsa-miR-202-3p hsa-miR-2052 hsa-miR-20b-3p hsa-miR-215-5p hsa-miR-219a-1-3p hsa-miR-221-5p hsa-miR-223-3p hsa-miR-223-5p hsa-miR-2355-3p hsa-miR-23a-3p hsa-miR-25-3p hsa-miR-302c-3p hsa-miR-3118 hsa-miR-3137 hsa-miR-3164 hsa-miR-3177-5p hsa-miR-32-5p hsa-miR-329-3p hsa-miR-331-5p hsa-miR-335-3p hsa-miR-335-5p hsa-miR-34a-5p hsa-miR-34b-3p
hsa-miR-34c-5p hsa-miR-3619-3p hsa-miR-362-3p hsa-miR-363-3p hsa-miR-367-3p hsa-miR-3908 hsa-miR-3924 hsa-miR-3941 hsa-miR-3942-5p hsa-miR-4252 hsa-miR-4272 hsa-miR-4284 hsa-miR-4328 hsa-miR-4330 hsa-miR-4418 hsa-miR-4438 hsa-miR-4458 hsa-miR-4473 hsa-miR-449b-3p hsa-miR-4500 hsa-miR-4501 hsa-miR-451a hsa-miR-4529-5p hsa-miR-4638-5p hsa-miR-4650-3p
hsa-miR-4661-5p hsa-miR-4678 hsa-miR-4695-3p hsa-miR-4703-5p hsa-miR-4720-3p hsa-miR-4722-3p hsa-miR-4726-3p hsa-miR-4729 hsa-miR-4738-3p hsa-miR-4753-3p hsa-miR-4766-3p hsa-miR-4768-5p hsa-miR-4778-5p hsa-miR-4782-5p hsa-miR-4789-5p hsa-miR-4793-5p hsa-miR-4795-3p hsa-miR-4804-3p hsa-miR-488-5p hsa-miR-495-3p hsa-miR-5011-5p hsa-miR-509-3-5p hsa-miR-509-5p hsa-miR-510-3p hsa-miR-511-3p
hsa-miR-512-3p hsa-miR-515-5p hsa-miR-516b-5p hsa-miR-5197-5p hsa-miR-519d-5p hsa-miR-519e-5p hsa-miR-520f-3p hsa-miR-548a-5p hsa-miR-548ab hsa-miR-548ad-5p hsa-miR-548ae-3p hsa-miR-548ae-5p hsa-miR-548ah-3p hsa-miR-548aj-3p hsa-miR-548ak hsa-miR-548am-3p hsa-miR-548am-5p hsa-miR-548ap-5p hsa-miR-548aq-3p hsa-miR-548aq-5p hsa-miR-548ar-5p hsa-miR-548as-5p hsa-miR-548at-3p hsa-miR-548au-5p hsa-miR-548av-5p
hsa-miR-548ay-3p hsa-miR-548ay-5p hsa-miR-548b-5p hsa-miR-548bb-5p hsa-miR-548c-5p hsa-miR-548d-5p hsa-miR-548h-5p hsa-miR-548i hsa-miR-548j-3p hsa-miR-548j-5p hsa-miR-548k hsa-miR-548l hsa-miR-548o-5p hsa-miR-548p hsa-miR-548w hsa-miR-548x-3p hsa-miR-548y hsa-miR-5582-3p hsa-miR-5589-3p hsa-miR-559 hsa-miR-5680 hsa-miR-5688 hsa-miR-5695 hsa-miR-570-3p hsa-miR-5706
hsa-miR-590-3p hsa-miR-603 hsa-miR-6073 hsa-miR-6074 hsa-miR-615-3p hsa-miR-619-5p hsa-miR-630 hsa-miR-6504-3p hsa-miR-6507-3p hsa-miR-6509-5p hsa-miR-653-5p hsa-miR-6727-3p hsa-miR-6741-3p hsa-miR-6747-3p hsa-miR-676-3p hsa-miR-6764-5p hsa-miR-6790-3p hsa-miR-6807-5p hsa-miR-6809-3p hsa-miR-6820-3p hsa-miR-6821-3p hsa-miR-6833-3p hsa-miR-6840-3p hsa-miR-6867-5p hsa-miR-6890-3p
hsa-miR-7151-3p hsa-miR-7156-3p hsa-miR-7852-3p hsa-miR-8054 hsa-miR-8485 hsa-miR-892a hsa-miR-92a-3p hsa-miR-92b-3p hsa-miR-98-5p
